# abnormal hypothalamus morphology

Organism: Mus musculus (genes given as human orthologs)
Source: Harmonizome dataset MPO Gene-Phenotype Associations
Set type: phenotype
Association: gene-phenotype associations from phenotyping studies of knockout mice
Measurement: association by various assays depending on phenotype

Any structural anomaly of the hypothalamus. (Human Phenotype Ontology, HP_0012286)

Genes (36):
- APAF1 (apoptotic peptidase activating factor 1)
- ARNT2 (aryl hydrocarbon receptor nuclear translocator 2)
- AVP (arginine vasopressin)
- BBIP1 (BBSome interacting protein 1)
- CYCS (cytochrome c, somatic)
- EBF2 (EBF transcription factor 2)
- ESR1 (estrogen receptor 1)
- FGF8 (fibroblast growth factor 8)
- FOXB1 (forkhead box B1)
- FYN (FYN proto-oncogene, Src family tyrosine kinase)
- GM2A (ganglioside GM2 activator)
- HAP1 (huntingtin associated protein 1)
- HESX1 (HESX homeobox 1)
- KISS1R (KISS1 receptor)
- NAGLU (N-acetyl-alpha-glucosaminidase)
- NCOA6 (nuclear receptor coactivator 6)
- NDN (necdin, MAGE family member)
- NKX2-1 (NK2 homeobox 1)
- NR5A1 (nuclear receptor subfamily 5 group A member 1)
- OPN4 (opsin 4)
- OTP (orthopedia homeobox)
- PEG3 (paternally expressed 3)
- POU3F2 (POU class 3 homeobox 2)
- RAX (retina and anterior neural fold homeobox)
- SH2D3C (SH2 domain containing 3C)
- SHISA2 (shisa family member 2)
- SIM1 (SIM bHLH transcription factor 1)
- SOX3 (SRY-box transcription factor 3)
- TP73 (tumor protein p73)
- TPH2 (tryptophan hydroxylase 2)
- TUB (TUB bipartite transcription factor)
- UBB (ubiquitin B)
- UCP2 (uncoupling protein 2)
- VAC14 (VAC14 component of PIKFYVE complex)
- VAX1 (ventral anterior homeobox 1)
- ZIC5 (Zic family zinc finger 5)

Link: http://www.informatics.jax.org/searches/Phat.cgi?id=MP:0000837
